# regulation of DNA-templated DNA replication initiation

Organism: Homo sapiens
Source: Gene Ontology annotations
Aspect: biological process
Evidence codes: IBA biological aspect of ancestor; IDA direct assay; IEA electronic annotation; IMP mutant phenotype; NAS non-traceable author statement; TAS traceable author statement

Any process that modulates the frequency, rate or extent of initiation of DNA-dependent DNA replication; the process in which DNA becomes competent to replicate. In eukaryotes, replication competence is established in early G1 and lost during the ensuing S phase.

Genes annotated directly (19):
- CDT1 (chromatin licensing and DNA replication factor 1): involved in, IEA; IBA
- CUL4A (cullin 4A): involved in, NAS PMID:16861906
- CUL4B (cullin 4B): involved in, NAS PMID:16861906
- DDB1 (damage specific DNA binding protein 1): involved in, NAS PMID:16861906
- DTL (denticleless E3 ubiquitin protein ligase adapter): involved in, NAS PMID:16861906
- GMNC (geminin coiled-coil domain containing): involved in, IBA
- GMNN (geminin DNA replication inhibitor): involved in, IDA PMID:24064211; IBA; IEA
- KAT7 (lysine acetyltransferase 7): involved in, IDA PMID:26620551
- MCIDAS (multiciliate differentiation and DNA synthesis associated cell cycle protein): involved in, IDA PMID:24064211; IBA; IEA
- MCM2 (minichromosome maintenance complex component 2): involved in, NAS PMID:30069701
- MCM3 (minichromosome maintenance complex component 3): involved in, NAS PMID:30069701
- MCM4 (minichromosome maintenance complex component 4): involved in, NAS PMID:30069701
- MCM5 (minichromosome maintenance complex component 5): involved in, NAS PMID:30069701
- MCM6 (minichromosome maintenance complex component 6): involved in, NAS PMID:30069701
- MCM7 (minichromosome maintenance complex component 7): involved in, NAS PMID:30069701
- NBN (nibrin): involved in, TAS PMID:9590181
- RBX1 (ring-box 1): involved in, NAS PMID:16861906
- TICRR (TOPBP1 interacting checkpoint and replication regulator): involved in, IMP PMID:20116089; IBA
- WRNIP1 (WRN helicase interacting protein 1): involved in, IDA PMID:15670210

Complexes and other annotated entities (4):
- CRL4-CDT2 E3 ubiquitin ligase complex, CUL4B variant: involved in, NAS PMID:16861906
- CRL4-CDT2 E3 ubiquitin ligase complex, CUL4A variant: involved in, NAS PMID:16861906
- MCM complex: involved in, NAS PMID:30069701
- IDAS-Geminin complex: involved in, IDA PMID:24064211

Identifier: GO:0030174
Synonyms: DNA replication licencing; DNA replication licensing; regulation of DNA-dependent DNA replication initiation
Parent terms: is a regulation of DNA-templated DNA replication
Regulates: regulates DNA replication initiation
Child terms with annotated genes: negative regulation of DNA-templated DNA replication initiation (1); regulation of mitotic DNA replication initiation (1)
